Organism: Mus musculus
Source: miEAA, GO Annotations indirect mature

microRNAs (101):
- mmu-let-7b-5p
- mmu-miR-105
- mmu-miR-10a-5p
- mmu-miR-10b-5p
- mmu-miR-1192
- mmu-miR-124-3p
- mmu-miR-1249-3p
- mmu-miR-129-5p
- mmu-miR-132-3p
- mmu-miR-133a-3p
- mmu-miR-136-5p
- mmu-miR-149-5p
- mmu-miR-155-5p
- mmu-miR-15a-5p
- mmu-miR-17-5p
- mmu-miR-181a-5p
- mmu-miR-185-5p
- mmu-miR-190a-5p
- mmu-miR-1912-3p
- mmu-miR-193b-3p
- mmu-miR-194-5p
- mmu-miR-1943-5p
- mmu-miR-1964-5p
- mmu-miR-1968-5p
- mmu-miR-19b-3p
- mmu-miR-200a-3p
- mmu-miR-203-3p
- mmu-miR-208a-3p
- mmu-miR-208b-3p
- mmu-miR-20a-5p
- mmu-miR-212-3p
- mmu-miR-212-5p
- mmu-miR-221-3p
- mmu-miR-222-3p
- mmu-miR-223-3p
- mmu-miR-24-3p
- mmu-miR-26a-5p
- mmu-miR-290a-5p
- mmu-miR-291b-3p
- mmu-miR-292a-5p
- mmu-miR-297a-5p
- mmu-miR-297b-3p
- mmu-miR-301b-3p
- mmu-miR-3067-5p
- mmu-miR-3072-3p
- mmu-miR-3082-5p
- mmu-miR-3086-5p
- mmu-miR-3095-5p
- mmu-miR-30e-5p
- mmu-miR-31-5p
- mmu-miR-3110-5p
- mmu-miR-324-3p
- mmu-miR-326-3p
- mmu-miR-329-3p
- mmu-miR-330-5p
- mmu-miR-338-5p
- mmu-miR-339-5p
- mmu-miR-340-5p
- mmu-miR-3473a
- mmu-miR-34b-5p
- mmu-miR-3572-3p
- mmu-miR-362-3p
- mmu-miR-362-5p
- mmu-miR-377-3p
- mmu-miR-3971
- mmu-miR-425-5p
- mmu-miR-432
- mmu-miR-466a-3p
- mmu-miR-466d-3p
- mmu-miR-466e-3p
- mmu-miR-466f-3p
- mmu-miR-466h-3p
- mmu-miR-466i-3p
- mmu-miR-466l-3p
- mmu-miR-466q
- mmu-miR-467f
- mmu-miR-467g
- mmu-miR-495-3p
- mmu-miR-499-5p
- mmu-miR-5110
- mmu-miR-5125
- mmu-miR-541-5p
- mmu-miR-544-5p
- mmu-miR-669a-3-3p
- mmu-miR-669a-3p
- mmu-miR-669f-3p
- mmu-miR-669o-3p
- mmu-miR-680
- mmu-miR-692
- mmu-miR-693-3p
- mmu-miR-694
- mmu-miR-706
- mmu-miR-742-3p
- mmu-miR-758-3p
- mmu-miR-7b-5p
- mmu-miR-871-5p
- mmu-miR-877-5p
- mmu-miR-882
- mmu-miR-883a-3p
- mmu-miR-883b-3p
- mmu-miR-9-5p

microRNA set: actin cytoskeleton reorganization (GO:0031532)
